primitive erythrocyte differentiation
Mus musculus, Gene Ontology annotations

Erythrocyte differentiation which occurs as part of the process of primitive hemopoiesis.

Identifier: GO:0060319
Synonyms: primitive erythropoiesis; primitive RBC differentiation; primitive red blood cell differentiation
Parent terms: is a erythrocyte differentiation; part of primitive hemopoiesis
Aspect: biological process
Evidence codes: IMP mutant phenotype; TAS traceable author statement

Genes annotated directly (5):
- Cdan1 (codanin 1): acts upstream of or within, IMP PMID:34234691
- Hscb (HscB iron-sulfur cluster co-chaperone): involved in, IMP PMID:32634119
- Ldb1 (LIM domain binding 1): involved in, TAS PMID:20570862
- Vegfa (vascular endothelial growth factor A): acts upstream of or within, IMP (occurs in yolk sac) PMID:14729577
- Zfpm1 (zinc finger protein, multitype 1): acts upstream of or within, IMP PMID:9553047
